Disease: Nasal obstruction present finding
Species: Homo sapiens
Database: DisGeNET, all sources
UMLS: C0027429
Class: Finding

Score 0.3 or more (2):
NPY, RSPH4A

Score 0.1 to 0.3 (5):
DDC, FGFR1, GJA1, ANKH, ODAD3
